post-translational protein modification
Homo sapiens, miEAA, miRPathDB GO Biological process mature

microRNAs (7):
- hsa-let-7e-3p
- hsa-miR-18a-5p
- hsa-miR-29b-3p
- hsa-miR-29c-3p
- hsa-miR-331-3p
- hsa-miR-451a
- hsa-miR-92a-3p
